GO term: tolerance induction to nonself antigen
Species: Mus musculus
Database: Gene Ontology annotations
Description: Tolerance induction in response to nonself antigens.
Identifier: GO:0002462
Parent terms: is a tolerance induction dependent upon immune response
Child terms with annotated genes: mucosal tolerance induction (3)
Aspect: biological process
Evidence codes: ISO sequence orthology

Genes annotated directly (1):
- C3ar1 (complement component 3a receptor 1): involved in, ISO

Further genes annotated to more specific terms (3):
- Rorc (RAR-related orphan receptor gamma)
- Zbtb46 (zinc finger and BTB domain containing 46)
- Prdm16 (PR domain containing 16)
